Organism: Homo sapiens
Source: Gene Ontology annotations
Aspect: biological process
Evidence codes: IBA biological aspect of ancestor; IDA direct assay; IEA electronic annotation; IMP mutant phenotype; TAS traceable author statement

Genes annotated directly (45):
- ACTL6A (actin like 6A): involved in, IMP PMID:25016522
- ACTR5 (actin related protein 5): involved in, IMP PMID:25016522
- ACTR8 (actin related protein 8): involved in, IMP PMID:25016522
- ACVRL1 (activin A receptor like type 1): involved in, TAS PMID:20406889
- ANKRD17 (ankyrin repeat domain 17): involved in, IMP PMID:19150984
- BAZ1A (bromodomain adjacent to zinc finger domain 1A): involved in, IMP PMID:12434153
- CCNA2 (cyclin A2): involved in, IMP PMID:17234884
- CHRAC1 (chromatin accessibility complex subunit 1): involved in, IMP PMID:12434153
- DSCC1: involved in, IMP PMID:19907496
- EHMT2 (euchromatic histone lysine methyltransferase 2): involved in, IMP PMID:22387026; IEA
- ESCO1 (establishment of sister chromatid cohesion N-acetyltransferase 1): involved in, IMP PMID:19907496
- ESCO2 (establishment of sister chromatid cohesion N-acetyltransferase 2): involved in, IMP PMID:19907496
- FBXO5 (F-box protein 5): involved in, IMP PMID:17234884; IMP PMID:17485488
- GMNN: involved in, IMP PMID:17234884; IEA
- ID3 (inhibitor of DNA binding 3): involved in, IEA
- ING5 (inhibitor of growth family member 5): involved in, IDA PMID:16387653
- INO80 (INO80 complex ATPase subunit): involved in, IMP PMID:25016522
- INO80B (INO80 complex subunit B): involved in, IMP PMID:25016522
- INO80C (INO80 complex subunit C): involved in, IMP PMID:25016522
- INO80D (INO80 complex subunit D): involved in, IMP PMID:25016522
- INO80E (INO80 complex subunit E): involved in, IMP PMID:25016522; IBA
- JADE1 (jade family PHD finger 1): involved in, IDA PMID:16387653; IEA
- JADE2 (jade family PHD finger 2): involved in, IDA PMID:16387653; IEA
- JADE3 (jade family PHD finger 3): involved in, IDA PMID:16387653; IEA
- KAT7 (lysine acetyltransferase 7): involved in, IDA PMID:16387653
- MCIDAS (multiciliate differentiation and DNA synthesis associated cell cycle protein): involved in, IEA
- MCRS1 (microspherule protein 1): involved in, IMP PMID:25016522
- MEAF6 (MYST/Esa1 associated factor 6): involved in, IDA PMID:16387653
- NFRKB (nuclear factor related to kappaB binding protein): involved in, IMP PMID:25016522
- NUCKS1 (nuclear casein kinase and cyclin dependent kinase substrate 1): involved in, IMP PMID:26323318
- OBI1 (ORC ubiquitin ligase 1): involved in, IDA PMID:31160578; IEA; IBA
- ORC3 (origin recognition complex subunit 3): involved in, IDA PMID:31160578
- ORC5 (origin recognition complex subunit 5): involved in, IDA PMID:31160578
- PCNA (proliferating cell nuclear antigen): involved in, IEA
- POLE3 (DNA polymerase epsilon 3, accessory subunit): involved in, IMP PMID:12434153
- RBBP6 (RB binding protein 6, ubiquitin ligase): involved in, IMP PMID:24726359; IBA
- RUVBL1 (RuvB like AAA ATPase 1): involved in, IMP PMID:25016522; IEA
- RUVBL2 (RuvB like AAA ATPase 2): involved in, IMP PMID:25016522; IEA
- SMARCA5 (SNF2 related chromatin remodeling ATPase 5): involved in, IMP PMID:12434153
- SMC3 (structural maintenance of chromosomes 3): involved in, IMP PMID:19907496
- TFPT (TCF3 fusion partner): involved in, IMP PMID:25016522
- UCHL5 (ubiquitin C-terminal hydrolase L5): involved in, IMP PMID:25016522
- USP37 (ubiquitin specific peptidase 37): involved in, IMP PMID:27296872
- YY1 (YY1 transcription factor): involved in, IMP PMID:25016522
- ZBTB38 (zinc finger and BTB domain containing 38): involved in, IMP PMID:24726359

Complexes and other annotated entities (5):
- HBO1-5.1 histone acetyltransferase complex: involved in, IDA PMID:16387653
- HBO1-5.3 histone acetyltransferase complex: involved in, IDA PMID:16387653
- INO80 chromatin remodeling complex: involved in, IMP PMID:25016522
- CHRAC chromatin remodeling complex: involved in, IMP PMID:12434153
- HBO1-5.2 histone acetyltransferase complex: involved in, IDA PMID:16387653

Further genes annotated to more specific terms (76):
AGER, AICDA, ATAD5, ATF1, ATR, ATRX, BCL6, BRPF3, CACYBP, CDC25A, CDC6, CDC7, CDK1, CDK2, CDKN1A, CDKN1B, CDT1, CTC1, CUL2, CUL4A, CUL4B, DACH1, DBF4, DBF4B, DDB1,
DHX9, DNA2, DTL, DYNLL1, E2F7, E2F8, EGFR, ELOB, ELOC, ENDOG, ENPP7, EREG, FAF1, GDF2, GLI1, GLI2, GMNC, GTPBP4, HCRT, KCTD13, LIG3, LRR1, MCM2, MCM3, MCM4,
MCM5, MCM6, MCM7, METTL4, NBN, NPM2, NUGGC, PDS5A, PTK6, RAD17, RBX1, S100A11, SLFN11, SSBP1, STN1, TERF1, TICRR, TIMELESS, TIPIN, TNFAIP1, TSPYL2, UCN, WAPL, WEE1, WIZ,
WRNIP1

GO term: regulation of DNA replication
Any process that modulates the frequency, rate or extent of DNA replication.
Identifier: GO:0006275
Parent terms: is a regulation of DNA metabolic process
Regulates: regulates DNA replication
Child terms with annotated genes: negative regulation of DNA replication (26); positive regulation of DNA replication (40); regulation of DNA-templated DNA replication (45)
